Organism: Xenopus laevis
Source: Alliance of Genome Resources disease annotations
Evidence codes: IEA electronic annotation

Associated genes (2):
- sec63.L (SEC63 homolog, protein translocation regulator L homeolog): implicated via orthology, IEA based on SEC63 (Hsa)
- sec63.S (SEC63 homolog, protein translocation regulator S homeolog): implicated via orthology, IEA based on SEC63 (Hsa)

Disease: polycystic liver disease 2
A liver disease characterized by the presence of multiple liver cysts resulting from structural changes in the biliary tree during development that has material basis in heterozygous mutation in the SEC63 gene on chromosome 6q21.
Identifier: DOID:0060975
Synonyms: PCLD2; polycystic liver disease 2 with or without kidney cysts; SEC63-RELATED CONDITION
Parent terms: is a polycystic liver disease
